GO term: inhibitory postsynaptic potential
Species: Homo sapiens
Database: Gene Ontology annotations
Description: A process that causes a temporary decrease in postsynaptic membrane potential due to the flow of negatively charged ions into the postsynaptic cell. The flow of ions that causes an IPSP is an inhibitory postsynaptic current (IPSC) and makes it more difficult for the neuron to fire an action potential.
Identifier: GO:0060080
Synonyms: regulation of inhibitory post-synaptic membrane potential
Parent terms: is a regulation of postsynaptic membrane potential; part of chemical synaptic transmission, postsynaptic
Aspect: biological process
Evidence codes: IBA biological aspect of ancestor; IEA electronic annotation; ISS sequence or structural similarity

Genes annotated directly (4):
- GABRB3 (gamma-aminobutyric acid type A receptor subunit beta3): involved in, IEA
- INSYN1 (inhibitory synaptic factor 1): involved in, ISS; IBA; IEA
- INSYN2A (inhibitory synaptic factor 2A): involved in, ISS; IBA
- SYT1 (synaptotagmin 1): involved in, IEA

Genes annotated directly: involved in, ISS (5):
CHRNA4 DRD4 GLRA1 NLGN3 NPAS4
